IRX1 (iroquois homeobox 1)
Homo sapiens, ChEA3 tissue library, cervix

Content: genes co-expressed with the factor in samples of this tissue

Co-expressed genes (300):
SNAPC5P1, NPY2R, OR2A14, ZPR1P1, OFD1P6Y, ST13P20, SCGB2A2, EEF1DP4, RP11-244K5.6, SAA4, RP11-307N16.6, CHRM1, RP11-402G3.3, LA16C-60H5.7, TSSK2, RP11-131M6.1, OR7E28P, RP11-184J23.2, BCRP1, VN1R37P, AP005242.1, RP11-323I15.3, IGKJ5, RP11-10G12.2, LMO7DN,
FHL5, AC073135.8, CICP6, OR3A3, RP11-119H12.5, RP11-702H23.2, RPL23AP51, RP11-64D22.5, RP3-391O22.3, CYP4A27P, TRBV11-1, AC171558.1, RP11-1221G12.2, RP11-294C11.1, ENPP7P10, CYP4A26P, OR6E1P, NBPF7P, ETDB, PPP1R2P6, AC243790.1, ALDOB, IL21, PDZRN4, FAM90A24,
EDN3, RP11-474N8.9, OR52H2P, OR4N2, RP11-267J23.4, KRT18P12, RP11-265D19.6, RP5-1059H15.1, RP11-343C2.9, ARSLP1, CH17-212P11.5, AC090954.5, CTD-2302A16.2, OR7E46P, RP11-586K12.13, ST13P15, ENPP7P3, CYP4F23P, CLCA1, RP6-24A23.6, TSPEAR, PPP1R2P4, AC018735.1, RP11-748H22.1, SIGLEC16,
OR6F1, OR4N4, KCNE2, NCOR1P1, CLRN1, DPPA2P4, OR51K1P, CTXN2, PCBP2P1, NUPR2, DEFA6, GIMD1, HMGN2P27, RP11-672F9.1, MED28P7, OR2A4, RP1-172N19.1, RP11-690I21.3, FAM86KP, RP11-401E9.3, MYO1H, UBE2L4, RP11-342A23.1, HSD3B1, TPTE2P3,
C5orf67, OR7E140P, GLUD2, RP4-777O23.3, CTD-2575K13.6, R3HDML, RP4-665N4.4, MBL3P, XXBAC-BPG32J3.20, EEF1DP7, RP13-210D15.9, SLC6A21P, GLYATL1P2, RP11-440I14.4, RP11-553K23.2, KRT18P60, OR2A20P, ZNF729, AC025263.3, RP1-131F15.2, GXYLT1P4, TNNI3K, CCL14, SFTA2, RP11-903H12.5,
RP13-228J13.10, RP11-100G15.10, RP11-795F19.5, PPP1R2B, C1QTNF3-AMACR, GLUD1P6, AC087499.9, FAM90A12, FAM187B2P, RP11-368M16.7, RP11-211N8.3, CYP2G1P, RP11-340E6.1, AC079781.7, TEN1, AC098826.5, MT1XP1, NXF2, FOXD3, TRGV2, RP11-343C2.7, RP11-550I24.3, XKR7, BRWD1P2, RPL13P6,
PPP1R2P1, CLCP1, KCNJ10, BMS1P12, RP13-210D15.4, ANKRD62P1, FAM166AP4, ANKRD20A18P, HMGN2P28, RP11-454P7.3, SNX18P26, TRIM26BP, SI, ALX3, TTC36, AP002884.2, LAMP5, RP11-1267H10.4, MTTP, RP11-119J18.1, RP11-262H14.11, CDX1, OR5BA1P, IGKJ4, CLVS2,
ACOT6, SIGLEC22P, DRC11L, TPTE2P1, AC090958.5, DIRC3, SLC25A18, PPP1R2P2, OR4N3P, RP11-481L19.3, RP11-113C12.4, RP11-346M5.1, OR8T1P, PLAC9, TMEM238L, RP11-403I13.4, RP11-303G3.6, CLDN34, ABCB1, RP11-481L19.2, OR10AB1P, AC007875.2, RIMBP2, RP11-403I13.9, HNRNPA1P62,
HSD3BP5, RP11-741G21.1, GCSHP3, RFPL1, DLGAP2, KRTAP5-2, RP11-73B2.6, UBE2Q2P11, CCDC181, KRT2, ADAM21, RP11-844P9.2, HOXA6, CA3, SHISA6, LGALS9DP, TMEM61, REP15, TDH, RP11-112J1.3, SPINK7, RAB3A, RP11-98L12.2, RP11-143N13.4, RP13-33H18.1,
RP11-96C23.11, RP11-433C9.3, ADAM20P1, FXYD6-FXYD2, CTD-2547E10.6, ESRRAP2, ACKR5, DEFB109B, UBE2Q2P6, DEFB109A, SCGB3A1, GLUD1P2, HMGN2P38, HNRNPA1P7, CFAP47, RP11-84A14.6, TRBV27, OR1R1, UGT2A3, ACSM4, C14orf180, RP11-322E11.6, AC093724.2, RPL13, RP11-294C11.11,
MYCN, RP4-614O4.11, RP11-81A22.5, PTP4A1P6, CCND2P1, ACR, MRPL42P4, ZNF705A, EVX1, CSPG4P13, CCL27, RP5-1173I20.1, LY6L, OR2A1, ZNF727, PPIEL, NTF3, RP11-885B4.2, AC004381.8, CTC-250P20.2, RP11-403F21.4, AC096579.13, ERLEC1P1, CTD-2104P17.1, AL365273.1,
PNOC, DPYS, ZCCHC12, RPS3AP34, BMS1P21, MGAM2, NUS1P2, LCE3D, PKHD1L1, CTD-2285G11.1, IGKJ1, RP11-508N22.9, RP11-522B15.6, INHCAP, SMIM10L2B, ZP3RP, CCM2L, SIGLEC6, MUC22, ACSM5P1, CTD-2313N18.7, RP5-937E21.8, AC023908.1, FXYD2, CSPG4P5
